Organism: Homo sapiens
Source: miEAA, miRBase Seed family mature

microRNAs (1):
hsa-miR-3613-3p

microRNA set: CAAAAAA
